# Increased Histiocytic Sarcoma Incidence MP:0009321

Organism: Mus musculus
Source: Enrichr library MGI Mammalian Phenotype Level 4 2024
Set type: genes associated with a phenotype
Resource: http://www.informatics.jax.org/

Genes (23):
E2f1 Flt3 Hat1 Cop1 Pinx1 Nsmce2 Becn1 Fasl Ing2 Cdkn1a Crebbp Prdx1 Pole Cdkn2a Trp53 Fbxo4 Met Suz12 TP63 Slc29a3 Stag1 Lpo Stk4
